# negative regulation of immune system process (GO:0002683)

Organism: Mus musculus
Source: miEAA, GO Annotations indirect mature

microRNAs (22):
- mmu-miR-133a-3p
- mmu-miR-466i-3p
- mmu-miR-124-5p
- mmu-miR-145a-5p
- mmu-miR-346-3p
- mmu-miR-3090-5p
- mmu-miR-362-3p
- mmu-miR-202-5p
- mmu-miR-15a-5p
- mmu-miR-343
- mmu-miR-329-3p
- mmu-miR-494-3p
- mmu-miR-712-5p
- mmu-miR-29a-3p
- mmu-miR-3065-5p
- mmu-miR-29b-3p
- mmu-miR-3473c
- mmu-miR-202-3p
- mmu-miR-124-3p
- mmu-miR-18a-5p
- mmu-miR-362-5p
- mmu-miR-1a-3p
